P2.p
Caenorhabditis elegans, Alliance of Genome Resources curated wild-type expression

Posterior descendent cell of P2 fuses into postembryonic large hypodermal syncytium hyp7.

Identifier: WBbt:0006890
Parent terms: is a post-embryonic cell; is a hyp7 precursor cell

Genes expressed here (10):
- nlp-26 (Neuropeptide-Like Protein): (L2 larva Ce, in situ reporter) PMID:32439759; (L3 larva Ce, in situ reporter) PMID:32439759
- lin-14 (Protein lin-14): (Nematoda Life Stage, immunohistochemistry) PMID:1916265; (Nematoda Life Stage, immunohistochemistry) PMID:2922060
- nhr-25 (Nuclear hormone receptor family member nhr-25): (Nematoda Life Stage, in situ reporter) PMID:15314147
- ddb-1 (DNA damage-binding protein 1): (Nematoda Life Stage, in situ reporter) PMID:17145765
- ceh-20 (Homeobox protein ceh-20): (Nematoda Life Stage, in situ reporter) PMID:15750187
- ect-2 (Protein ECT2): (Nematoda Life Stage, in situ reporter) PMID:16170304
- sur-2 (Mediator of RNA polymerase II transcription subunit 23): (Nematoda Life Stage, in situ reporter) PMID:7557379
- ref-2 (Zinc finger transcription factor ref-2): (Nematoda Life Stage, immunohistochemistry) PMID:12091304
- lin-12 (lin-12/Notch intracellular domain): (Nematoda Life Stage, in situ reporter) PMID:23305862
- cki-1 (Cyclin-dependent kinase inhibitor 1): (Nematoda Life Stage, in situ reporter) PMID:17251264
